Gene list: PMC3369932-pgen.1002751.s026.pdf-29-TRPM7 TRPM7
Species: Homo sapiens
Database: Enrichr library Rummagene kinases
Study: PMC3369932
Set type: gene sets mined from supplementary tables of open-access papers
Resource: https://rummagene.com/

Genes (30):
CCND1, CDK13, CDK2, CLCN3, CLIC4, DLX1, ELF1, H1-4, INO80D, KDM4B, LARP1B, LDAF1, LMAN1, LRP12, MAT2B, METTL26, MTG2, NUP88, PAGR1, PHKA2, PPFIBP1, PRPF40A, PTPN11, RAB12, RNF145,
SLC35F3, SRRM2, U2SURP, USP25, ZMYM5
